Breast_Doane06_138genes
Homo sapiens, GeneSigDB

Table 1. Genes with a high magnitude of differential expression between ER(-) subtypes  for which useful antibody reagents were available  and those of known functional significance in breast cancer were studied

Tissue: Breast
Study organism: Human
Platform: affy_U133A
Source paper: PMID 16491124, Table11

Genes (105):
ABCA12, ABCA8, ABCC6, AC010531.1, AGR2, ALCAM, ALDH3B2, ALDH4A1, ANP32E, APOD, AR, ARTN, ATP11A, AZGP1, BMERB1, BRINP3, C1orf115, CALU, CEACAM6, CERS4, CHST3, CIRBP, CLCA2, CLIP4, CPD,
CRAT, CRISP3, CTSV, CYB5A, CYP4F8, DCXR, DEK, DHRS2, DSC2, ECHDC2, EHBP1, FA2H, FAM174B, FASN, FERMT1, FGFR4, FOXA1, FOXC1, FSCN1, GALNT6, GALNT7, GGT1, GPD1L, HGD, HMGCS2,
HPX, KCNMA1, KMO, KRT16, LASP1, LMO4, LRIG1, LRRC31, MARCHF3, MLPH, MPHOSPH6, NEIL1, NNT, PAPSS1, PARVB, PBLD, PDCD4, PEX11A, PIP, PLAUR, PLOD2, PMAIP1, POPDC3, PRLR, PYGL,
RASL10A, REEP5, RHOB, RND1, SCUBE2, SERHL2, SERPINB5, SGCB, SIDT1, SLC16A1, SLC16A2, SMO, SPDEF, SPIDR, SPP1, SULT1A1, TBC1D9, TFAP2B, TFF3, TIMP2, TMEM62, TNIK, TNXA, TOX3, TRGC2,
TRIL, TRIM3, WDR33, WWTR1, XBP1
